regulation of cell migration (GO:0030334)
Homo sapiens, miEAA, GO Annotations indirect mature

microRNAs (1289):
hsa-let-7a-5p, hsa-let-7b-3p, hsa-let-7b-5p, hsa-let-7c-3p, hsa-let-7c-5p, hsa-let-7d-5p, hsa-let-7e-5p, hsa-let-7f-5p, hsa-let-7g-5p, hsa-let-7i-5p, hsa-miR-1-3p, hsa-miR-100-3p, hsa-miR-100-5p, hsa-miR-101-3p, hsa-miR-101-5p, hsa-miR-103a-3p, hsa-miR-103b, hsa-miR-105-5p, hsa-miR-106a-5p, hsa-miR-106b-5p, hsa-miR-107, hsa-miR-10b-5p, hsa-miR-1178-3p, hsa-miR-1178-5p, hsa-miR-1179,
hsa-miR-1182, hsa-miR-1184, hsa-miR-1200, hsa-miR-1205, hsa-miR-1206, hsa-miR-1207-3p, hsa-miR-1207-5p, hsa-miR-122-3p, hsa-miR-122-5p, hsa-miR-1226-3p, hsa-miR-1227-5p, hsa-miR-1228-3p, hsa-miR-122b-3p, hsa-miR-1233-5p, hsa-miR-1238-3p, hsa-miR-124-3p, hsa-miR-1247-3p, hsa-miR-1249-5p, hsa-miR-1250-3p, hsa-miR-1251-3p, hsa-miR-1252-3p, hsa-miR-1252-5p, hsa-miR-1253, hsa-miR-1255a, hsa-miR-1255b-5p,
hsa-miR-1257, hsa-miR-125a-3p, hsa-miR-125a-5p, hsa-miR-125b-2-3p, hsa-miR-125b-5p, hsa-miR-126-3p, hsa-miR-1262, hsa-miR-1265, hsa-miR-1266-3p, hsa-miR-127-5p, hsa-miR-1270, hsa-miR-1272, hsa-miR-1273h-5p, hsa-miR-1275, hsa-miR-1276, hsa-miR-1277-5p, hsa-miR-1279, hsa-miR-128-1-5p, hsa-miR-128-2-5p, hsa-miR-128-3p, hsa-miR-1283, hsa-miR-1284, hsa-miR-1285-3p, hsa-miR-1287-5p, hsa-miR-1288-5p,
hsa-miR-1289, hsa-miR-129-5p, hsa-miR-1290, hsa-miR-1291, hsa-miR-1292-3p, hsa-miR-1293, hsa-miR-1294, hsa-miR-1295b-5p, hsa-miR-1296-3p, hsa-miR-1296-5p, hsa-miR-1297, hsa-miR-1301-3p, hsa-miR-1301-5p, hsa-miR-1304-3p, hsa-miR-1305, hsa-miR-1307-5p, hsa-miR-130a-3p, hsa-miR-130b-5p, hsa-miR-132-3p, hsa-miR-1321, hsa-miR-1324, hsa-miR-133a-5p, hsa-miR-133b, hsa-miR-1343-3p, hsa-miR-1343-5p,
hsa-miR-135a-3p, hsa-miR-135a-5p, hsa-miR-135b-5p, hsa-miR-136-5p, hsa-miR-137-3p, hsa-miR-138-5p, hsa-miR-139-5p, hsa-miR-140-3p, hsa-miR-140-5p, hsa-miR-142-3p, hsa-miR-142-5p, hsa-miR-143-3p, hsa-miR-144-3p, hsa-miR-144-5p, hsa-miR-145-5p, hsa-miR-1468-3p, hsa-miR-146a-3p, hsa-miR-146a-5p, hsa-miR-146b-5p, hsa-miR-1470, hsa-miR-148a-3p, hsa-miR-148a-5p, hsa-miR-148b-3p, hsa-miR-149-3p, hsa-miR-149-5p,
hsa-miR-150-5p, hsa-miR-151a-5p, hsa-miR-151b, hsa-miR-152-3p, hsa-miR-152-5p, hsa-miR-153-5p, hsa-miR-1538, hsa-miR-154-3p, hsa-miR-155-5p, hsa-miR-1587, hsa-miR-15a-5p, hsa-miR-15b-3p, hsa-miR-15b-5p, hsa-miR-16-1-3p, hsa-miR-16-2-3p, hsa-miR-16-5p, hsa-miR-17-3p, hsa-miR-17-5p, hsa-miR-181a-5p, hsa-miR-181b-5p, hsa-miR-181c-3p, hsa-miR-181c-5p, hsa-miR-181d-5p, hsa-miR-182-5p, hsa-miR-1825,
hsa-miR-1827, hsa-miR-183-3p, hsa-miR-183-5p, hsa-miR-184, hsa-miR-185-3p, hsa-miR-185-5p, hsa-miR-186-3p, hsa-miR-186-5p, hsa-miR-188-5p, hsa-miR-18a-3p, hsa-miR-18a-5p, hsa-miR-18b-5p, hsa-miR-1908-5p, hsa-miR-1909-3p, hsa-miR-190a-3p, hsa-miR-191-5p, hsa-miR-1910-3p, hsa-miR-1912-3p, hsa-miR-1914-3p, hsa-miR-192-3p, hsa-miR-192-5p, hsa-miR-193a-3p, hsa-miR-193a-5p, hsa-miR-193b-3p, hsa-miR-194-3p,
hsa-miR-194-5p, hsa-miR-195-3p, hsa-miR-195-5p, hsa-miR-196a-3p, hsa-miR-196a-5p, hsa-miR-196b-5p, hsa-miR-197-3p, hsa-miR-1972, hsa-miR-1976, hsa-miR-198, hsa-miR-199a-3p, hsa-miR-199a-5p, hsa-miR-199b-3p, hsa-miR-199b-5p, hsa-miR-19a-3p, hsa-miR-19b-3p, hsa-miR-200b-3p, hsa-miR-200b-5p, hsa-miR-200c-3p, hsa-miR-202-3p, hsa-miR-202-5p, hsa-miR-203a-3p, hsa-miR-203a-5p, hsa-miR-204-3p, hsa-miR-204-5p,
hsa-miR-205-3p, hsa-miR-205-5p, hsa-miR-2053, hsa-miR-2054, hsa-miR-206, hsa-miR-20a-5p, hsa-miR-20b-3p, hsa-miR-20b-5p, hsa-miR-21-3p, hsa-miR-21-5p, hsa-miR-210-3p, hsa-miR-211-5p, hsa-miR-2110, hsa-miR-2115-3p, hsa-miR-2115-5p, hsa-miR-2116-3p, hsa-miR-2116-5p, hsa-miR-212-3p, hsa-miR-214-3p, hsa-miR-215-3p, hsa-miR-215-5p, hsa-miR-217-5p, hsa-miR-218-5p, hsa-miR-219b-3p, hsa-miR-22-3p,
hsa-miR-22-5p, hsa-miR-221-3p, hsa-miR-222-3p, hsa-miR-222-5p, hsa-miR-223-3p, hsa-miR-223-5p, hsa-miR-224-3p, hsa-miR-224-5p, hsa-miR-2276-5p, hsa-miR-2277-3p, hsa-miR-2277-5p, hsa-miR-2278, hsa-miR-2392, hsa-miR-23a-3p, hsa-miR-23b-3p, hsa-miR-24-3p, hsa-miR-2467-3p, hsa-miR-25-3p, hsa-miR-25-5p, hsa-miR-2681-5p, hsa-miR-26a-5p, hsa-miR-26b-3p, hsa-miR-26b-5p, hsa-miR-27a-3p, hsa-miR-27a-5p,
hsa-miR-27b-3p, hsa-miR-2861, hsa-miR-296-3p, hsa-miR-297, hsa-miR-298, hsa-miR-299-5p, hsa-miR-29a-3p, hsa-miR-29a-5p, hsa-miR-29b-1-5p, hsa-miR-29b-3p, hsa-miR-29c-3p, hsa-miR-300, hsa-miR-302a-3p, hsa-miR-302a-5p, hsa-miR-302b-3p, hsa-miR-302b-5p, hsa-miR-302c-3p, hsa-miR-302c-5p, hsa-miR-302d-3p, hsa-miR-302d-5p, hsa-miR-302e, hsa-miR-302f, hsa-miR-3064-3p, hsa-miR-3065-3p, hsa-miR-3065-5p,
hsa-miR-3074-5p, hsa-miR-30a-5p, hsa-miR-30b-3p, hsa-miR-30b-5p, hsa-miR-30c-1-3p, hsa-miR-30c-2-3p, hsa-miR-30c-5p, hsa-miR-30d-5p, hsa-miR-30e-3p, hsa-miR-30e-5p, hsa-miR-31-3p, hsa-miR-31-5p, hsa-miR-3117-5p, hsa-miR-3119, hsa-miR-3120-5p, hsa-miR-3122, hsa-miR-3123, hsa-miR-3124-3p, hsa-miR-3125, hsa-miR-3126-5p, hsa-miR-3129-5p, hsa-miR-3130-3p, hsa-miR-3131, hsa-miR-3133, hsa-miR-3135b,
hsa-miR-3136-5p, hsa-miR-3137, hsa-miR-3140-3p, hsa-miR-3143, hsa-miR-3144-5p, hsa-miR-3145-5p, hsa-miR-3148, hsa-miR-3149, hsa-miR-3150a-3p, hsa-miR-3153, hsa-miR-3155a, hsa-miR-3155b, hsa-miR-3156-3p, hsa-miR-3156-5p, hsa-miR-3157-5p, hsa-miR-3158-3p, hsa-miR-3158-5p, hsa-miR-3159, hsa-miR-3160-3p, hsa-miR-3160-5p, hsa-miR-3163, hsa-miR-3165, hsa-miR-3166, hsa-miR-3169, hsa-miR-3170,
hsa-miR-3173-5p, hsa-miR-3175, hsa-miR-3179, hsa-miR-3180, hsa-miR-3180-3p, hsa-miR-3180-5p, hsa-miR-3181, hsa-miR-3183, hsa-miR-3184-3p, hsa-miR-3184-5p, hsa-miR-3185, hsa-miR-3187-3p, hsa-miR-3187-5p, hsa-miR-3191-3p, hsa-miR-3191-5p, hsa-miR-3192-5p, hsa-miR-3196, hsa-miR-3198, hsa-miR-32-5p, hsa-miR-3202, hsa-miR-320a-3p, hsa-miR-320c, hsa-miR-324-3p, hsa-miR-324-5p, hsa-miR-326,
hsa-miR-328-3p, hsa-miR-329-3p, hsa-miR-330-3p, hsa-miR-330-5p, hsa-miR-331-3p, hsa-miR-331-5p, hsa-miR-335-3p, hsa-miR-335-5p, hsa-miR-337-3p, hsa-miR-338-3p, hsa-miR-338-5p, hsa-miR-339-5p, hsa-miR-340-5p, hsa-miR-342-3p, hsa-miR-342-5p, hsa-miR-346, hsa-miR-34a-5p, hsa-miR-34c-5p, hsa-miR-3529-3p, hsa-miR-3606-3p, hsa-miR-3609, hsa-miR-361-5p, hsa-miR-3612, hsa-miR-3613-3p, hsa-miR-3614-3p,
hsa-miR-3614-5p, hsa-miR-3616-3p, hsa-miR-3617-3p, hsa-miR-3619-5p, hsa-miR-362-3p, hsa-miR-362-5p, hsa-miR-3620-3p, hsa-miR-3620-5p, hsa-miR-3622a-3p, hsa-miR-3622b-3p, hsa-miR-3622b-5p, hsa-miR-363-3p, hsa-miR-363-5p, hsa-miR-3646, hsa-miR-3648, hsa-miR-3650, hsa-miR-365a-3p, hsa-miR-365b-3p, hsa-miR-3660, hsa-miR-3662, hsa-miR-3663-5p, hsa-miR-3664-3p, hsa-miR-3664-5p, hsa-miR-3665, hsa-miR-3667-3p,
hsa-miR-367-3p, hsa-miR-3671, hsa-miR-3672, hsa-miR-3675-5p, hsa-miR-3678-3p, hsa-miR-3678-5p, hsa-miR-3686, hsa-miR-3688-3p, hsa-miR-3689a-3p, hsa-miR-3689b-3p, hsa-miR-3689c, hsa-miR-3689d, hsa-miR-369-3p, hsa-miR-3690, hsa-miR-3691-3p, hsa-miR-3691-5p, hsa-miR-3692-3p, hsa-miR-3714, hsa-miR-371a-5p, hsa-miR-371b-5p, hsa-miR-372-3p, hsa-miR-372-5p, hsa-miR-373-3p, hsa-miR-373-5p, hsa-miR-374a-3p,
hsa-miR-374a-5p, hsa-miR-374b-3p, hsa-miR-374b-5p, hsa-miR-374c-5p, hsa-miR-375-3p, hsa-miR-376a-3p, hsa-miR-376a-5p, hsa-miR-376b-3p, hsa-miR-376b-5p, hsa-miR-376c-5p, hsa-miR-377-3p, hsa-miR-377-5p, hsa-miR-378a-3p, hsa-miR-378a-5p, hsa-miR-378b, hsa-miR-378c, hsa-miR-378d, hsa-miR-378e, hsa-miR-378f, hsa-miR-378g, hsa-miR-378h, hsa-miR-378i, hsa-miR-381-3p, hsa-miR-382-3p, hsa-miR-3910,
hsa-miR-3911, hsa-miR-3913-5p, hsa-miR-3916, hsa-miR-3919, hsa-miR-3920, hsa-miR-3924, hsa-miR-3925-3p, hsa-miR-3927-3p, hsa-miR-3928-5p, hsa-miR-3929, hsa-miR-3934-3p, hsa-miR-3934-5p, hsa-miR-3935, hsa-miR-3936, hsa-miR-3937, hsa-miR-3941, hsa-miR-3942-3p, hsa-miR-3945, hsa-miR-3978, hsa-miR-409-3p, hsa-miR-412-3p, hsa-miR-421, hsa-miR-422a, hsa-miR-423-3p, hsa-miR-423-5p,
hsa-miR-424-3p, hsa-miR-424-5p, hsa-miR-425-3p, hsa-miR-425-5p, hsa-miR-4251, hsa-miR-4252, hsa-miR-4253, hsa-miR-4255, hsa-miR-4258, hsa-miR-4259, hsa-miR-4260, hsa-miR-4261, hsa-miR-4262, hsa-miR-4264, hsa-miR-4266, hsa-miR-4267, hsa-miR-4268, hsa-miR-4269, hsa-miR-4270, hsa-miR-4271, hsa-miR-4279, hsa-miR-4282, hsa-miR-4283, hsa-miR-4284, hsa-miR-4286,
hsa-miR-4287, hsa-miR-4289, hsa-miR-429, hsa-miR-4291, hsa-miR-4294, hsa-miR-4300, hsa-miR-4301, hsa-miR-4302, hsa-miR-4305, hsa-miR-4306, hsa-miR-4308, hsa-miR-4309, hsa-miR-4310, hsa-miR-4311, hsa-miR-4314, hsa-miR-4316, hsa-miR-4324, hsa-miR-4325, hsa-miR-4326, hsa-miR-4327, hsa-miR-4329, hsa-miR-433-3p, hsa-miR-4422, hsa-miR-4424, hsa-miR-4425,
hsa-miR-4428, hsa-miR-4432, hsa-miR-4433a-3p, hsa-miR-4434, hsa-miR-4435, hsa-miR-4436b-3p, hsa-miR-4437, hsa-miR-4438, hsa-miR-4439, hsa-miR-4441, hsa-miR-4446-3p, hsa-miR-4446-5p, hsa-miR-4448, hsa-miR-4451, hsa-miR-4455, hsa-miR-4456, hsa-miR-4458, hsa-miR-4465, hsa-miR-4469, hsa-miR-4476, hsa-miR-4477a, hsa-miR-4478, hsa-miR-4479, hsa-miR-4480, hsa-miR-4481,
hsa-miR-4482-3p, hsa-miR-4483, hsa-miR-4486, hsa-miR-4492, hsa-miR-4496, hsa-miR-4498, hsa-miR-449a, hsa-miR-449b-5p, hsa-miR-4500, hsa-miR-4503, hsa-miR-4505, hsa-miR-450a-1-3p, hsa-miR-450a-2-3p, hsa-miR-450b-3p, hsa-miR-4510, hsa-miR-4511, hsa-miR-4513, hsa-miR-4514, hsa-miR-4515, hsa-miR-4516, hsa-miR-4517, hsa-miR-4519, hsa-miR-451a, hsa-miR-451b, hsa-miR-452-3p,
hsa-miR-452-5p, hsa-miR-4520-2-3p, hsa-miR-4520-3p, hsa-miR-4522, hsa-miR-4523, hsa-miR-4524a-5p, hsa-miR-4524b-3p, hsa-miR-4524b-5p, hsa-miR-4525, hsa-miR-4526, hsa-miR-4529-3p, hsa-miR-4529-5p, hsa-miR-4533, hsa-miR-4534, hsa-miR-4535, hsa-miR-4537, hsa-miR-455-3p, hsa-miR-4632-5p, hsa-miR-4635, hsa-miR-4638-3p, hsa-miR-4639-5p, hsa-miR-4640-5p, hsa-miR-4641, hsa-miR-4643, hsa-miR-4644,
hsa-miR-4645-3p, hsa-miR-4646-5p, hsa-miR-4649-3p, hsa-miR-4649-5p, hsa-miR-4651, hsa-miR-4652-3p, hsa-miR-4652-5p, hsa-miR-4656, hsa-miR-4659a-3p, hsa-miR-4659b-3p, hsa-miR-466, hsa-miR-4662a-3p, hsa-miR-4662a-5p, hsa-miR-4664-5p, hsa-miR-4665-5p, hsa-miR-4666a-5p, hsa-miR-4666b, hsa-miR-4667-3p, hsa-miR-4668-3p, hsa-miR-4668-5p, hsa-miR-4670-3p, hsa-miR-4675, hsa-miR-4676-3p, hsa-miR-4676-5p, hsa-miR-4677-5p,
hsa-miR-4683, hsa-miR-4685-3p, hsa-miR-4685-5p, hsa-miR-4686, hsa-miR-4687-3p, hsa-miR-4689, hsa-miR-4691-5p, hsa-miR-4692, hsa-miR-4694-3p, hsa-miR-4695-5p, hsa-miR-4700-3p, hsa-miR-4701-3p, hsa-miR-4701-5p, hsa-miR-4703-3p, hsa-miR-4705, hsa-miR-4706, hsa-miR-4707-3p, hsa-miR-4709-3p, hsa-miR-4710, hsa-miR-4713-5p, hsa-miR-4714-5p, hsa-miR-4716-3p, hsa-miR-4716-5p, hsa-miR-4717-3p, hsa-miR-4719,
hsa-miR-4720-3p, hsa-miR-4721, hsa-miR-4722-3p, hsa-miR-4722-5p, hsa-miR-4723-3p, hsa-miR-4723-5p, hsa-miR-4725-3p, hsa-miR-4725-5p, hsa-miR-4726-5p, hsa-miR-4727-5p, hsa-miR-4728-5p, hsa-miR-4729, hsa-miR-4732-5p, hsa-miR-4735-3p, hsa-miR-4736, hsa-miR-4738-3p, hsa-miR-4738-5p, hsa-miR-4739, hsa-miR-4740-3p, hsa-miR-4741, hsa-miR-4742-3p, hsa-miR-4742-5p, hsa-miR-4743-3p, hsa-miR-4744, hsa-miR-4745-3p,
hsa-miR-4745-5p, hsa-miR-4747-5p, hsa-miR-4749-5p, hsa-miR-4752, hsa-miR-4753-3p, hsa-miR-4753-5p, hsa-miR-4755-5p, hsa-miR-4756-3p, hsa-miR-4756-5p, hsa-miR-4757-3p, hsa-miR-4762-5p, hsa-miR-4763-3p, hsa-miR-4764-5p, hsa-miR-4768-3p, hsa-miR-4768-5p, hsa-miR-4769-3p, hsa-miR-4773, hsa-miR-4775, hsa-miR-4776-5p, hsa-miR-4778-3p, hsa-miR-4778-5p, hsa-miR-4779, hsa-miR-4781-3p, hsa-miR-4781-5p, hsa-miR-4785,
hsa-miR-4786-5p, hsa-miR-4787-5p, hsa-miR-4789-3p, hsa-miR-4789-5p, hsa-miR-4793-3p, hsa-miR-4795-3p, hsa-miR-4795-5p, hsa-miR-4796-3p, hsa-miR-4797-5p, hsa-miR-4798-3p, hsa-miR-4802-3p, hsa-miR-4802-5p, hsa-miR-4803, hsa-miR-4804-3p, hsa-miR-483-3p, hsa-miR-483-5p, hsa-miR-484, hsa-miR-485-5p, hsa-miR-486-3p, hsa-miR-487a-3p, hsa-miR-487a-5p, hsa-miR-487b-3p, hsa-miR-487b-5p, hsa-miR-489-5p, hsa-miR-490-3p,
hsa-miR-491-3p, hsa-miR-491-5p, hsa-miR-492, hsa-miR-493-3p, hsa-miR-494-3p, hsa-miR-495-3p, hsa-miR-496, hsa-miR-497-5p, hsa-miR-498-5p, hsa-miR-499b-5p, hsa-miR-5001-3p, hsa-miR-5001-5p, hsa-miR-5002-3p, hsa-miR-5003-3p, hsa-miR-5006-3p, hsa-miR-5007-3p, hsa-miR-500a-3p, hsa-miR-500a-5p, hsa-miR-500b-3p, hsa-miR-500b-5p, hsa-miR-5010-5p, hsa-miR-5011-3p, hsa-miR-5011-5p, hsa-miR-503-3p, hsa-miR-503-5p,
hsa-miR-504-3p, hsa-miR-504-5p, hsa-miR-505-3p, hsa-miR-506-3p, hsa-miR-506-5p, hsa-miR-508-5p, hsa-miR-5088-3p, hsa-miR-5088-5p, hsa-miR-5089-3p, hsa-miR-5089-5p, hsa-miR-509-3p, hsa-miR-5090, hsa-miR-5093, hsa-miR-510-3p, hsa-miR-510-5p, hsa-miR-5100, hsa-miR-511-3p, hsa-miR-511-5p, hsa-miR-512-5p, hsa-miR-513a-3p, hsa-miR-513a-5p, hsa-miR-513c-3p, hsa-miR-515-3p, hsa-miR-515-5p, hsa-miR-516a-3p,
hsa-miR-516b-3p, hsa-miR-517-5p, hsa-miR-5186, hsa-miR-5187-5p, hsa-miR-5189-3p, hsa-miR-5189-5p, hsa-miR-518a-5p, hsa-miR-518c-5p, hsa-miR-5193, hsa-miR-5194, hsa-miR-5195-3p, hsa-miR-5196-3p, hsa-miR-5196-5p, hsa-miR-5197-3p, hsa-miR-5197-5p, hsa-miR-519d-3p, hsa-miR-519d-5p, hsa-miR-519e-5p, hsa-miR-520a-3p, hsa-miR-520a-5p, hsa-miR-520b-3p, hsa-miR-520c-3p, hsa-miR-520d-3p, hsa-miR-520d-5p, hsa-miR-520e-3p,
hsa-miR-520f-3p, hsa-miR-522-3p, hsa-miR-524-5p, hsa-miR-525-5p, hsa-miR-526b-3p, hsa-miR-526b-5p, hsa-miR-527, hsa-miR-532-3p, hsa-miR-541-3p, hsa-miR-542-3p, hsa-miR-542-5p, hsa-miR-543, hsa-miR-544b, hsa-miR-545-3p, hsa-miR-548a-5p, hsa-miR-548ab, hsa-miR-548ac, hsa-miR-548ad-3p, hsa-miR-548ad-5p, hsa-miR-548ae-3p, hsa-miR-548ae-5p, hsa-miR-548ah-3p, hsa-miR-548ah-5p, hsa-miR-548aj-3p, hsa-miR-548aj-5p,
hsa-miR-548ak, hsa-miR-548am-3p, hsa-miR-548am-5p, hsa-miR-548an, hsa-miR-548ap-5p, hsa-miR-548aq-3p, hsa-miR-548aq-5p, hsa-miR-548ar-5p, hsa-miR-548as-5p, hsa-miR-548au-3p, hsa-miR-548au-5p, hsa-miR-548av-3p, hsa-miR-548av-5p, hsa-miR-548aw, hsa-miR-548ay-5p, hsa-miR-548az-5p, hsa-miR-548b-3p, hsa-miR-548b-5p, hsa-miR-548bb-3p, hsa-miR-548bb-5p, hsa-miR-548c-3p, hsa-miR-548c-5p, hsa-miR-548d-3p, hsa-miR-548d-5p, hsa-miR-548e-5p,
hsa-miR-548f-5p, hsa-miR-548g-3p, hsa-miR-548g-5p, hsa-miR-548h-3p, hsa-miR-548h-5p, hsa-miR-548i, hsa-miR-548j-3p, hsa-miR-548j-5p, hsa-miR-548k, hsa-miR-548l, hsa-miR-548m, hsa-miR-548n, hsa-miR-548o-5p, hsa-miR-548p, hsa-miR-548t-5p, hsa-miR-548w, hsa-miR-548x-3p, hsa-miR-548x-5p, hsa-miR-548y, hsa-miR-548z, hsa-miR-550b-3p, hsa-miR-552-3p, hsa-miR-552-5p, hsa-miR-5571-5p, hsa-miR-5572,
hsa-miR-5580-3p, hsa-miR-5582-3p, hsa-miR-5582-5p, hsa-miR-5583-3p, hsa-miR-5584-3p, hsa-miR-5586-3p, hsa-miR-5587-5p, hsa-miR-5589-3p, hsa-miR-5589-5p, hsa-miR-559, hsa-miR-5591-5p, hsa-miR-561-5p, hsa-miR-562, hsa-miR-564, hsa-miR-567, hsa-miR-5682, hsa-miR-5688, hsa-miR-5689, hsa-miR-569, hsa-miR-5691, hsa-miR-5692a, hsa-miR-5692b, hsa-miR-5692c, hsa-miR-5694, hsa-miR-5695,
hsa-miR-5696, hsa-miR-5697, hsa-miR-5698, hsa-miR-570-3p, hsa-miR-5700, hsa-miR-5703, hsa-miR-574-3p, hsa-miR-574-5p, hsa-miR-575, hsa-miR-576-3p, hsa-miR-576-5p, hsa-miR-577, hsa-miR-5787, hsa-miR-579-3p, hsa-miR-580-3p, hsa-miR-580-5p, hsa-miR-582-5p, hsa-miR-583, hsa-miR-584-3p, hsa-miR-584-5p, hsa-miR-586, hsa-miR-589-3p, hsa-miR-589-5p, hsa-miR-590-3p, hsa-miR-590-5p,
hsa-miR-592, hsa-miR-595, hsa-miR-597-5p, hsa-miR-599, hsa-miR-600, hsa-miR-601, hsa-miR-603, hsa-miR-6069, hsa-miR-607, hsa-miR-6074, hsa-miR-6077, hsa-miR-6079, hsa-miR-608, hsa-miR-6083, hsa-miR-6086, hsa-miR-612, hsa-miR-6124, hsa-miR-6127, hsa-miR-6129, hsa-miR-6130, hsa-miR-6131, hsa-miR-6133, hsa-miR-6134, hsa-miR-615-3p, hsa-miR-615-5p,
hsa-miR-616-5p, hsa-miR-620, hsa-miR-622, hsa-miR-623, hsa-miR-624-3p, hsa-miR-625-3p, hsa-miR-625-5p, hsa-miR-627-3p, hsa-miR-629-3p, hsa-miR-633, hsa-miR-637, hsa-miR-642a-5p, hsa-miR-645, hsa-miR-646, hsa-miR-648, hsa-miR-6499-3p, hsa-miR-650, hsa-miR-6500-3p, hsa-miR-6502-5p, hsa-miR-6503-3p, hsa-miR-6504-3p, hsa-miR-6507-5p, hsa-miR-6508-3p, hsa-miR-6509-5p, hsa-miR-651-3p,
hsa-miR-6510-3p, hsa-miR-6510-5p, hsa-miR-6511a-5p, hsa-miR-6512-3p, hsa-miR-6512-5p, hsa-miR-6513-3p, hsa-miR-6513-5p, hsa-miR-6516-3p, hsa-miR-6516-5p, hsa-miR-652-3p, hsa-miR-654-3p, hsa-miR-654-5p, hsa-miR-655-3p, hsa-miR-655-5p, hsa-miR-658, hsa-miR-659-5p, hsa-miR-660-3p, hsa-miR-661, hsa-miR-662, hsa-miR-663a, hsa-miR-664a-3p, hsa-miR-664b-3p, hsa-miR-665, hsa-miR-670-3p, hsa-miR-670-5p,
hsa-miR-671-5p, hsa-miR-6715b-5p, hsa-miR-6716-5p, hsa-miR-6719-3p, hsa-miR-6720-5p, hsa-miR-6721-5p, hsa-miR-6722-3p, hsa-miR-6726-5p, hsa-miR-6727-3p, hsa-miR-6728-3p, hsa-miR-6728-5p, hsa-miR-6729-5p, hsa-miR-6731-5p, hsa-miR-6733-3p, hsa-miR-6733-5p, hsa-miR-6734-3p, hsa-miR-6734-5p, hsa-miR-6735-5p, hsa-miR-6736-5p, hsa-miR-6737-5p, hsa-miR-6738-5p, hsa-miR-6739-5p, hsa-miR-6740-3p, hsa-miR-6740-5p, hsa-miR-6741-3p,
hsa-miR-6741-5p, hsa-miR-6742-3p, hsa-miR-6742-5p, hsa-miR-6744-5p, hsa-miR-6745, hsa-miR-6746-5p, hsa-miR-6747-3p, hsa-miR-6747-5p, hsa-miR-6748-5p, hsa-miR-6749-3p, hsa-miR-6749-5p, hsa-miR-675-3p, hsa-miR-675-5p, hsa-miR-6751-5p, hsa-miR-6752-3p, hsa-miR-6752-5p, hsa-miR-6753-3p, hsa-miR-6754-3p, hsa-miR-6754-5p, hsa-miR-6756-5p, hsa-miR-6757-5p, hsa-miR-6758-5p, hsa-miR-676-5p, hsa-miR-6760-5p, hsa-miR-6761-5p,
hsa-miR-6762-5p, hsa-miR-6763-5p, hsa-miR-6764-3p, hsa-miR-6765-3p, hsa-miR-6766-5p, hsa-miR-6767-3p, hsa-miR-6768-3p, hsa-miR-6768-5p, hsa-miR-6769a-5p, hsa-miR-6769b-3p, hsa-miR-6769b-5p, hsa-miR-6770-5p, hsa-miR-6772-3p, hsa-miR-6773-3p, hsa-miR-6775-3p, hsa-miR-6775-5p, hsa-miR-6776-5p, hsa-miR-6778-3p, hsa-miR-6778-5p, hsa-miR-6779-5p, hsa-miR-6780a-3p, hsa-miR-6780a-5p, hsa-miR-6780b-5p, hsa-miR-6781-5p, hsa-miR-6783-3p,
hsa-miR-6783-5p, hsa-miR-6784-3p, hsa-miR-6785-5p, hsa-miR-6786-5p, hsa-miR-6787-3p, hsa-miR-6787-5p, hsa-miR-6788-5p, hsa-miR-6792-3p, hsa-miR-6792-5p, hsa-miR-6794-5p, hsa-miR-6795-5p, hsa-miR-6797-5p, hsa-miR-6799-3p, hsa-miR-6799-5p, hsa-miR-6800-3p, hsa-miR-6801-3p, hsa-miR-6801-5p, hsa-miR-6802-5p, hsa-miR-6803-5p, hsa-miR-6805-3p, hsa-miR-6805-5p, hsa-miR-6806-3p, hsa-miR-6807-3p, hsa-miR-6807-5p, hsa-miR-6808-5p,
hsa-miR-6809-3p, hsa-miR-6809-5p, hsa-miR-6810-3p, hsa-miR-6810-5p, hsa-miR-6812-5p, hsa-miR-6815-5p, hsa-miR-6816-3p, hsa-miR-6816-5p, hsa-miR-6817-3p, hsa-miR-6817-5p, hsa-miR-6818-5p, hsa-miR-6819-3p, hsa-miR-6819-5p, hsa-miR-6821-3p, hsa-miR-6822-3p, hsa-miR-6823-5p, hsa-miR-6824-3p, hsa-miR-6825-5p, hsa-miR-6828-5p, hsa-miR-6829-5p, hsa-miR-6830-3p, hsa-miR-6830-5p, hsa-miR-6831-5p, hsa-miR-6832-5p, hsa-miR-6833-3p,
hsa-miR-6834-5p, hsa-miR-6837-5p, hsa-miR-6838-5p, hsa-miR-6840-3p, hsa-miR-6842-5p, hsa-miR-6843-3p, hsa-miR-6845-3p, hsa-miR-6845-5p, hsa-miR-6846-5p, hsa-miR-6847-5p, hsa-miR-6848-3p, hsa-miR-6848-5p, hsa-miR-6849-3p, hsa-miR-6851-5p, hsa-miR-6852-5p, hsa-miR-6853-3p, hsa-miR-6855-3p, hsa-miR-6855-5p, hsa-miR-6856-3p, hsa-miR-6856-5p, hsa-miR-6857-3p, hsa-miR-6857-5p, hsa-miR-6858-3p, hsa-miR-6859-5p, hsa-miR-6860,
hsa-miR-6861-3p, hsa-miR-6861-5p, hsa-miR-6862-3p, hsa-miR-6862-5p, hsa-miR-6864-3p, hsa-miR-6865-3p, hsa-miR-6865-5p, hsa-miR-6866-3p, hsa-miR-6867-3p, hsa-miR-6867-5p, hsa-miR-6868-3p, hsa-miR-6869-3p, hsa-miR-6869-5p, hsa-miR-6870-3p, hsa-miR-6870-5p, hsa-miR-6871-3p, hsa-miR-6873-3p, hsa-miR-6873-5p, hsa-miR-6875-3p, hsa-miR-6875-5p, hsa-miR-6876-5p, hsa-miR-6877-3p, hsa-miR-6877-5p, hsa-miR-6878-5p, hsa-miR-6879-5p,
hsa-miR-6880-5p, hsa-miR-6881-3p, hsa-miR-6881-5p, hsa-miR-6882-5p, hsa-miR-6883-5p, hsa-miR-6884-3p, hsa-miR-6884-5p, hsa-miR-6885-3p, hsa-miR-6886-3p, hsa-miR-6887-5p, hsa-miR-6888-3p, hsa-miR-6892-3p, hsa-miR-6893-5p, hsa-miR-6894-5p, hsa-miR-6895-3p, hsa-miR-6895-5p, hsa-miR-7-1-3p, hsa-miR-7-2-3p, hsa-miR-7-5p, hsa-miR-708-3p, hsa-miR-708-5p, hsa-miR-7106-3p, hsa-miR-7106-5p, hsa-miR-7107-3p, hsa-miR-7109-3p,
hsa-miR-7109-5p, hsa-miR-7110-3p, hsa-miR-7110-5p, hsa-miR-7111-3p, hsa-miR-7111-5p, hsa-miR-7112-5p, hsa-miR-7113-3p, hsa-miR-7113-5p, hsa-miR-7150, hsa-miR-7151-3p, hsa-miR-7151-5p, hsa-miR-7152-5p, hsa-miR-7153-5p, hsa-miR-7154-3p, hsa-miR-7156-3p, hsa-miR-7157-5p, hsa-miR-7159-3p, hsa-miR-7160-5p, hsa-miR-7162-3p, hsa-miR-7162-5p, hsa-miR-744-5p, hsa-miR-759, hsa-miR-760, hsa-miR-761, hsa-miR-762,
hsa-miR-764, hsa-miR-765, hsa-miR-766-3p, hsa-miR-766-5p, hsa-miR-767-5p, hsa-miR-769-3p, hsa-miR-769-5p, hsa-miR-7703, hsa-miR-7704, hsa-miR-7843-5p, hsa-miR-7845-5p, hsa-miR-7847-3p, hsa-miR-7849-3p, hsa-miR-7850-5p, hsa-miR-7851-3p, hsa-miR-7853-5p, hsa-miR-7854-3p, hsa-miR-7977, hsa-miR-8054, hsa-miR-8056, hsa-miR-8057, hsa-miR-8063, hsa-miR-8065, hsa-miR-8071, hsa-miR-8082,
hsa-miR-8083, hsa-miR-8084, hsa-miR-8085, hsa-miR-8485, hsa-miR-873-3p, hsa-miR-873-5p, hsa-miR-874-5p, hsa-miR-875-3p, hsa-miR-877-3p, hsa-miR-877-5p, hsa-miR-885-5p, hsa-miR-887-5p, hsa-miR-888-3p, hsa-miR-891a-3p, hsa-miR-892c-3p, hsa-miR-892c-5p, hsa-miR-9-3p, hsa-miR-9-5p, hsa-miR-920, hsa-miR-922, hsa-miR-92a-2-5p, hsa-miR-92a-3p, hsa-miR-92b-3p, hsa-miR-92b-5p, hsa-miR-93-3p,
hsa-miR-93-5p, hsa-miR-936, hsa-miR-938, hsa-miR-939-3p, hsa-miR-939-5p, hsa-miR-940, hsa-miR-942-5p, hsa-miR-943, hsa-miR-9500, hsa-miR-96-3p, hsa-miR-96-5p, hsa-miR-98-5p, hsa-miR-99a-5p, hsa-miR-99b-5p
